amyotrophic lateral sclerosis type 22
Rattus norvegicus, Rat Genome Database disease ontology annotations

An amyotrophic lateral sclerosis that has material basis in mutation in the TUBA4A gene on chromosome 2q35.

Identifier: DOID:0060355
Synonyms: ALS 22; ALS22; amyotrohpic lateral sclerosis 22 with or without frontotemporal dementia; amyotrophic lateral sclerosis 22; amyotrophic lateral sclerosis 22 with frontotemporal dementia; amyotrophic lateral sclerosis 22 with or without frontotemporal dementia
Parent terms: is a amyotrophic lateral sclerosis; is a frontotemporal dementia
Evidence codes: ISO sequence orthology

Genes annotated directly (1):
- Tuba4a (tubulin, alpha 4A): ISO from OMIM; ISO from ClinVar PMID:25741868
